Organism: Xenopus tropicalis
Source: Alliance of Genome Resources disease annotations
Evidence codes: IEA electronic annotation

Associated genes (1):
- scaf4 (SR-related CTD associated factor 4): implicated via orthology, IEA based on SCAF4 (Hsa)

Disease: Fliedner-Zweier syndrome
A syndromic intellectual disability characterized by variable manifestations including mild intellectual disability, seizures, behavioral abnormalities, and skeletal and structural anomalies that has material basis in heterozygous mutation in the SCAF4 gene on chromosome 21q22.
Identifier: DOID:0070653
Synonyms: FZS; SCAF4-related syndromic intellectual disability
Parent terms: is a autosomal dominant disease; is a syndromic intellectual disability
